cellular response to nitrate
Arabidopsis thaliana, Gene Ontology annotations

Any process that results in a change in state or activity of a cell (in terms of movement, secretion, enzyme production, gene expression, etc.) as a result of a nitrate stimulus.

Identifier: GO:0071249
Parent terms: is a response to nitrate; is a cellular response to oxygen-containing compound; is a cellular response to reactive nitrogen species
Aspect: biological process
Evidence codes: IBA biological aspect of ancestor; IEP expression pattern; IGI genetic interaction; IMP mutant phenotype

Genes annotated directly (5):
- CNGC15 (cyclic nucleotide-gated channel 15): involved in, IMP PMID:33601051
- AGL44 (AGAMOUS-like 44): involved in, IEP PMID:16021502
- AT3G60320 (bZIP domain class transcription factor (DUF630 and DUF632)): acts upstream of or within, IMP PMID:26744214 | involved in, IBA
- AFB3 (auxin signaling F-box 3): acts upstream of or within, IEP PMID:20142497
- NRT2.4 (nitrate transporter 2.4): acts upstream of or within, IGI with NRT2:1 PMID:22227893 | involved in, IBA

Genes annotated directly: involved in, IBA (4):
- NRT2.2 (nitrate transporter 2.2)
- NRT2.3 (nitrate transporter 2.3)
- NRT2.6 (high affinity nitrate transporter 2.6)
- NRT2:1 (nitrate transporter 2:1)
